# PMC6463213-EMBJ-38-e100041-s006.xlsx-down common-Unnamed 0

Organism: Homo sapiens
Source: Enrichr library Rummagene signatures
Set type: gene sets mined from supplementary tables of open-access papers
Resource: https://rummagene.com/

Labelled down (150):
- ADORA2B (adenosine A2b receptor)
- ALDH1B1 (aldehyde dehydrogenase 1 family member B1)
- ANP32A (acidic nuclear phosphoprotein 32 family member A)
- ANP32CP (acidic nuclear phosphoprotein 32 family member C, pseudogene)
- AQP1 (aquaporin 1 (Colton blood group))
- ARHGAP4 (Rho GTPase activating protein 4)
- ARHGDIB (Rho GDP dissociation inhibitor beta)
- ARID3A (AT-rich interaction domain 3A)
- ARMH1 (armadillo like helical domain containing 1)
- ASF1B (anti-silencing function 1B histone chaperone)
- ASPNAT (aspartate N-acetyltransferase)
- ASS1 (argininosuccinate synthase 1)
- BIN1 (bridging integrator 1)
- BIRC5 (baculoviral IAP repeat containing 5)
- BMP8A (bone morphogenetic protein 8a)
- BMP8B (bone morphogenetic protein 8b)
- CAMK2A (calcium/calmodulin dependent protein kinase II alpha)
- CD209 (CD209 molecule)
- CD244 (CD244 molecule)
- CD37 (CD37 molecule)
- CDC25A (cell division cycle 25A)
- CDCA7 (cell division cycle associated 7)
- CEBPA (CCAAT enhancer binding protein alpha)
- CHAF1B (chromatin assembly factor 1 subunit B)
- CLUH (CLUH binding protein of NUMT mRNA)
- CNN2 (calponin 2)
- COL9A2 (collagen type IX alpha 2 chain)
- COQ8A (coenzyme Q8A)
- COTL1 (coactosin like F-actin binding protein 1)
- CSPG4 (chondroitin sulfate proteoglycan 4)
- CUX2 (cut like homeobox 2)
- CYRIA (CYFIP related Rac1 interactor A)
- DNM1 (dynamin 1)
- DTL (denticleless E3 ubiquitin protein ligase adapter)
- E2F1 (E2F transcription factor 1)
- EHD2 (EH domain containing 2)
- EPB41L1 (erythrocyte membrane protein band 4.1 like 1)
- ERP27 (endoplasmic reticulum protein 27)
- FEZ1 (fasciculation and elongation protein zeta 1)
- FKBP5 (FKBP prolyl isomerase 5)
- FOXK1 (forkhead box K1)
- FOXP4 (forkhead box P4)
- FXYD6 (FXYD domain containing ion transport regulator 6)
- FXYD6P3 (FXYD domain containing ion transport regulator 6 pseudogene 3)
- GAS7 (growth arrest specific 7)
- GEN1 (GEN1 structure-specific endonuclease)
- GPR160 (G protein-coupled receptor 160)
- GPR84 (G protein-coupled receptor 84)
- HELLS (helicase, lymphoid specific)
- HEYL (hes related family bHLH transcription factor with YRPW motif like)
- HS6ST2 (heparan sulfate 6-O-sulfotransferase 2)
- HVCN1 (hydrogen voltage gated channel 1)
- ICOSLG (inducible T cell costimulator ligand)
- IL18 (interleukin 18)
- IL21R (interleukin 21 receptor)
- IMPDH1 (inosine monophosphate dehydrogenase 1)
- INPP4B (inositol polyphosphate-4-phosphatase type II B)
- IRAG2 (inositol 1,4,5-triphosphate receptor associated 2)
- IRF8 (interferon regulatory factor 8)
- ITGA6 (integrin subunit alpha 6)
- KCNMB1 (potassium calcium-activated channel subfamily M regulatory beta subunit 1)
- KDM2B (lysine demethylase 2B)
- KIF20A (kinesin family member 20A)
- KIF2C (kinesin family member 2C)
- KLF4 (KLF transcription factor 4)
- KNTC1 (kinetochore associated 1)
- LEF1 (lymphoid enhancer binding factor 1)
- LIMD1 (LIM domain containing 1)
- LITAF (lipopolysaccharide induced TNF factor)
- LMNB1 (lamin B1)
- LPCAT2 (lysophosphatidylcholine acyltransferase 2)
- LRP3 (LDL receptor related protein 3)
- LRRC25 (leucine rich repeat containing 25)
- LRRC4B (leucine rich repeat containing 4B)
- LY75 (lymphocyte antigen 75)
- LY75-CD302 (LY75-CD302 readthrough)
- MAPK12 (mitogen-activated protein kinase 12)
- MARCKS (myristoylated alanine rich protein kinase C substrate)
- MARCO (macrophage receptor with collagenous structure)
- MCM2 (minichromosome maintenance complex component 2)
- MCM3 (minichromosome maintenance complex component 3)
- MCM5 (minichromosome maintenance complex component 5)
- MMP17 (matrix metallopeptidase 17)
- MPEG1 (macrophage expressed 1)
- MTURN (maturin, neural progenitor differentiation regulator homolog)
- MYB (MYB proto-oncogene, transcription factor)
- MYBL2 (MYB proto-oncogene like 2)
- MYL9 (myosin light chain 9)
- NCOA2 (nuclear receptor coactivator 2)
- NCR3 (natural cytotoxicity triggering receptor 3)
- NES (nestin)
- NFAM1 (NFAT activating protein with ITAM motif 1)
- NHERF2 (NHERF family PDZ scaffold protein 2)
- NID1 (nidogen 1)
- NRROS (negative regulator of reactive oxygen species)
- NSMF (NMDA receptor synaptonuclear signaling and neuronal migration factor)
- PALD1 (phosphatase domain containing paladin 1)
- PDSS1 (decaprenyl diphosphate synthase subunit 1)
- PIK3CD (phosphatidylinositol-4,5-bisphosphate 3-kinase catalytic subunit delta)
- PKMYT1 (protein kinase, membrane associated tyrosine/threonine 1)
- PLAC8 (placenta associated 8)
- PM20D2 (peptidase M20 domain containing 2)
- POLD1 (DNA polymerase delta 1, catalytic subunit)
- POLE (DNA polymerase epsilon, catalytic subunit)
- PPARG (peroxisome proliferator activated receptor gamma)
- PTAFR (platelet activating factor receptor)
- PXDC1 (PX domain containing 1)
- PYCR1 (pyrroline-5-carboxylate reductase 1)
- RAD51 (RAD51 recombinase)
- RAD54L (RAD54 like)
- RASGRP2 (RAS guanyl releasing protein 2)
- RASSF4 (Ras association domain family member 4)
- RECQL4 (RecQ like helicase 4)
- RFX5 (regulatory factor X5)
- RPS6KL1 (ribosomal protein S6 kinase like 1)
- RTN1 (reticulon 1)
- S100A3 (S100 calcium binding protein A3)
- S100A6 (S100 calcium binding protein A6)
- SCIN (scinderin)
- SCMH1 (Scm polycomb group protein homolog 1)
- SKA3 (spindle and kinetochore associated complex subunit 3)
- SMAD3 (SMAD family member 3)
- SMC6 (structural maintenance of chromosomes 6)
- SNX20 (sorting nexin 20)
- SPECC1 (sperm antigen with calponin homology and coiled-coil domains 1)
- TACC3 (transforming acidic coiled-coil containing protein 3)
- TFEB (transcription factor EB)
- TGFBR3 (transforming growth factor beta receptor 3)
- TIFAB (TIFA inhibitor)
- TK1 (thymidine kinase 1)
- TMEM121B (transmembrane protein 121B)
- TMEM131L (transmembrane 131 like)
- TMEM175 (transmembrane protein 175)
- TMEM86A (transmembrane protein 86A)
- TNFSF15 (TNF superfamily member 15)
- TNS1 (tensin 1)
- TPCN1 (two pore segment channel 1)
- TPM2 (tropomyosin 2)
- TRAF3IP3 (TRAF3 interacting protein 3)
- TRIM65 (tripartite motif containing 65)
- UCP2 (uncoupling protein 2)
- UHRF1 (ubiquitin like with PHD and ring finger domains 1)
- VASH1 (vasohibin 1)
- VAV2 (vav guanine nucleotide exchange factor 2)
- VCAM1 (vascular cell adhesion molecule 1)
- VSNL1 (visinin like 1)
- ZC3H12D (zinc finger CCCH-type containing 12D)
- ZFP36L2 (ZFP36 like 2 zinc finger CCCH-type)
- ZMIZ2 (zinc finger MIZ-type containing 2)
- ZWINT (ZW10 interacting kinetochore protein)

Study: PMC6463213
